# oogenesis

Organism: Homo sapiens
Source: Harmonizome dataset GO Biological Process Annotations 2023
Set type: biological process
Association: gene-biological process associations from curated gene annotations
Measurement: association by literature curation

The complete process of formation and maturation of an ovum or female gamete from a primordial female germ cell. Examples of this process are found in Mus musculus and Drosophila melanogaster. (Gene Ontology, GO_0048477)

Genes (16):
FMN2, HORMAD1, IHO1, KMT2D, MARF1, MDK, MEI4, MEIOSIN, METTL3, NANOS1, NANOS2, NANOS3, PIWIL2, PTN, STRA8, TRIP13

Link: http://amigo.geneontology.org/amigo/term/GO_0048477
